# rno04146 Peroxisome

Organism: Rattus norvegicus
Source: miEAA, miRWalk Pathways mature

microRNAs (1):
rno-miR-145-5p
